autosomal dominant intellectual developmental disorder 19
Caenorhabditis elegans, Alliance of Genome Resources disease annotations

An autosomal dominant intellectual developmental disorder that has material basis in an autosomal dominant mutation of the CTNNB1 gene on chromosome 3p22.1.

Identifier: DOID:0070049
Synonyms: autosomal dominant mental retardation 19; autosomal dominant non-syndromic intellectual disability 19; CTNNB1-RELATED SYNDROMIC INTELLECTUAL DISABILITY; MRD19; NEDSDV; neurodevelopmental disorder with spastic diplegia and visual defects
Parent terms: is a autosomal dominant intellectual developmental disorder
Evidence codes: IEA electronic annotation

Associated genes (1):
- hmp-2 (Armadillo/beta-catenin-like repeat protein;Beta-catenin-like protein hmp-2): implicated via orthology, IEA based on CTNNB1 (Hsa)
